anterograde axonal protein transport
Drosophila melanogaster, Gene Ontology annotations

The directed movement of proteins along microtubules from the cell body toward the cell periphery in nerve cell axons.

Identifier: GO:0099641
Parent terms: is a anterograde axonal transport; is a axo-dendritic protein transport; is a protein localization to presynapse
Aspect: biological process
Evidence codes: IDA direct assay; IMP mutant phenotype

Genes annotated directly (1):
- Sec5 (Secretory 5): involved in, IDA (occurs in neuromuscular junction) PMID:12575951; IMP (occurs in neuromuscular junction) PMID:12575951
